# negative regulation of gonadotropin secretion

Organism: Mus musculus
Source: Gene Ontology annotations
Aspect: biological process
Evidence codes: IBA biological aspect of ancestor; IEA electronic annotation; ISO sequence orthology

Any process that stops, prevents, or reduces the frequency, rate or extent of the regulated release of a gonadotropin.

Genes annotated directly (2):
- Npvf (neuropeptide VF precursor): involved in, IBA; IEA; ISO
- Gja1 (gap junction protein, alpha 1): involved in, IEA; ISO

Further genes annotated to more specific terms (8):
Ucn2, Tacr2, Inhbb, Inha, Oprm1, Crh, Oprk1, Crhr2

Identifier: GO:0032277
Synonyms: down regulation of gonadotropin secretion; down-regulation of gonadotropin secretion; downregulation of gonadotropin secretion; negative regulation of gonadotrophin secretion
Parent terms: is a regulation of gonadotropin secretion; is a negative regulation of hormone secretion; is a negative regulation of multicellular organismal process
Regulates: negatively regulates gonadotropin secretion
Child terms with annotated genes: negative regulation of luteinizing hormone secretion (6); negative regulation of follicle-stimulating hormone secretion (4)
